# FOXA2 (forkhead box A2) (part 2 of 11)

Organism: Homo sapiens
Source: UniBind robust binding sites
Method: ChIP-seq peaks with a well-placed motif match, within 1000 bases of a transcription start site; from most of the collection's experiments

Genes with a site, most supported first, continued:
PSMD6-AS2, GBE1, PHLDB2, ENSG00000239280, GOLGB1, HSPBAP1, ENSG00000213264, CEP63, ENSG00000249540, SLC9A9, DIPK2A, GPR171, ENSG00000238755, LEKR1, KLHL24, ENSG00000197099, AC092941.1, AC092941.2, UTP3, RASSF6, PPBPP2, ADH6, ENSG00000248161, SLC9B2, CYP2U1-AS1,
ENSG00000288691, ANK2, LARP1B, ENSG00000248958, C4orf51, ENSG00000279845, FBXW7, ENSG00000288637, MIR4276, ACSL1, KLKB1, NADK2, AC008875.1, MOCS2, MOCS2-DT, ANKRD55-AS1, ENSG00000288936, TILRLS, H2BL1P, ATG10, PRR16, ENSG00000249112, ATP6V0E1P1, ZCCHC10, ENSG00000287054,
SLC36A1, RNF145, AC134043.2, ENSG00000285865, MGAT1, FOXQ1, ENSG00000285216, GFOD1, ENSG00000271888, FAM8A1, ALDH5A1, H2AC12, H2BC14, H2AC14, DDR1, AL645941.1, BAK1, GLO1, BYSL, CLIC5, LCA5, MIR2113HG, PREP, ENSG00000286084, FOXO3,
RNU6-653P, CEP85L, SERINC1, ENSG00000279114, AL034349.1, MYB, ADGRG6, CLDN20, LOC100420839, RNU6-293P, PRR18, AL606970.1, TNRC18, PHF14, ENSG00000273444, CCM2, ENSG00000232546, TMEM248, RNU6-863P, FGL2, STEAP2, STEAP2-AS1, SLC25A13, CYP3A43, MUC12-AS1,
PSMC2, ENSG00000235354, MDFIC, ENSG00000275359, ENSG00000277583, ENSG00000280347, AC009542.1, ZNF775-AS1, ENSG00000284048, DNAJB6, ESYT2, ENSG00000269954, ASAH1, NUGGC, FBXO16, MBOAT4, AC022034.4, ENSG00000245910, NCOA2, LACTB2, XKR9, ENSG00000285579, AC111149.2, ATP6V0D2, ENSG00000253669,
RNU7-84P, SYBU, MIR3610, AC068228.3, LRATD2, EXOSC4, AC109322.1, MIR6847, ENSG00000290230, IFT74-AS1, SPAG8, FBXO10, ENSG00000288903, LOC105376127, DAPK1, EPB41L4B, AL359636.2, AL157938.2, ENSG00000289127, PLS3, PLS3-AS1, MTCO3P12, MTATP8P1, MTATP6P1, SRARP,
SZRD1, AL445648.1, ENSG00000229388, SDC3, RNU6-369P, LINC02808, RPL9P12, CTH, ZRANB2-DT, LOC128092251, CEPT1, DRAM2, ENSG00000233730, MAB21L3, WDR3, GDAP2, NUDT17, PRPF3, ENSG00000238279, ILF2, AL358472.3, EFNA1, ASH1L, LOC124900449, MEF2D,
ENSG00000230124, RNASEL, ENSG00000228238, SCARNA18B, CAMSAP2, CD55, BROX, AIDA, RN7SKP49, ENSG00000272562, LOC124904546, AL359764.2, ENSG00000289994, AL355303.1, CAMK1D, ENSG00000289395, BEND7, ODAD2, ENSG00000226386, ENSG00000279863, JMJD1C, NODAL, PPP3CB, PPP3CB-AS1, ZNF503-AS1,
CFL1P1, STAMBPL1, LOC124902477, ENSG00000252993, CASP7, PNLIPRP1, AL391988.1, MCMBP, CHST15, PTPRE, RNU7-50P, TRIM5, COX6CP5, ZBED5, ZBED5-AS1, GALNT18, RPS13, SAAL1, UEVLD, MDK, ENSG00000255115, ANKRD42-DT, SYTL2, CCDC82, WTAPP1,
CASP4LP, IL18, USP2-AS1, USP2, SLC6A12, ENSG00000256769, AC005912.2, CLSTN3, LOC374443, TAS2R19, TAS2R46, ENSG00000255892, IAPP, ITPR2, AC009511.1, ZCRB1, AC012038.1, FAM186A, KRT4, CSAD, ZNF740, RNA5SP362, AC022511.1, MYRFL, SYT1,
LUM, LINC01619, HSP90B1, TTC41P, MIR3652, GLT8D2, TXNRD1-AS1, TCHP, PPP1CC, ENSG00000286586, STX2, SACS, RPL21, ENSG00000234772, USPL1, AL627232.1, RFXAP, MRPS31, SUGT1P3, EPSTI1, ENSG00000233821, RNY4P9, KCNRG, ENSG00000289204, RAB20,
LINC02293, ENSG00000257126, AP4S1, RNU6-1277P, LRR1, PTGER2, ENSG00000289424, PPM1A, WDR89, LOC105370532, HSPA2, HSPA2-AS1, COX16, BATF, FLRT2, FLRT2-AS1, SNORD114-28, SNORD114-27, USP8, RNA5SP395, TCF12, USP3, MAP2K1, LOC101929408, RPL21P116,
AC023302.2, MIR3175, IGF1R, SSTR5, SSTR5-AS1, TXNDC11, ENSG00000262801, AC026401.2, ATXN2L, AC145285.3, FBRS, VPS35, CYLD, CYLD-AS1, MIR3181, KIFC3, NOL3, AC020978.6, ENSG00000279621, AC012321.1, WRAP53, TP53, CHD3, AC005703.2, UBB,
NT5M, PEMT, ENSG00000154874, MAP2K3, ENSG00000265168, RNU6-1034P, SSH2, ATAD5, ZNF207, MIR632, CCL2, AC015849.4, PGAP3, IKZF3, MPP2, RNF43, AXIN2, C17orf58, KPNA2, ABCA10, QTGAL, RNU7-25P, AP005329.2, CABLES1, KC6,
STARD6, AC010776.3, RPL36, SLC25A23, NFILZ, UBL5, RAB3D, TMEM205, ENSG00000196826, ENSG00000230310, ZNF564, RTBDN, KLF2, OCEL1, ENSG00000269145, CAPNS1, NKPD1, ENSG00000267395, SULT2B1, AC006116.6, ZSCAN18, AC104794.2, GREB1, TRIB2, AC009486.2,
PUM2, FAM228A, LCLAT1, LTBP1, CEBPZOS, ENSG00000252473, ENSG00000227028, ACYP2, SPTBN1, PUS10, PEX13, ENSG00000212978, DEMA1, AC007880.1, PPP3R1, PCBP1-AS1, ANKRD53, MRPL53, LOXL3, DOK1, INPP4A, AFF3, ENSG00000230140, IL33R, MIR4435-2HG,
LOC102723413, G3BP1P1, ZEB2, LOC105373682, GPD2, PSMD14-DT, SCN3A, FASTKD1, AC068196.1, PDE1A, DNAJC10, SNORD70B, AC007383.3, RN7SKP38, LOC124906119, AC009955.2, TMEM256P2, SP140L, NRSN2, CFAP61, AL034422.1, PCIF1, ENSG00000228663, ASMER1, ENSG00000237945,
KCNE1, TTC3, PIGP, ERG, ZBTB21, COMT, GUCD1, KIAA1671, RFPL3S, TST, GTPBP1, EP300, BIK, EDEM1, AC026202.3, COL6A4P1, TOP2B, MIR4442, LINC01985, ACVR2B-AS1, ENSG00000252409, KLHL40, RPL29, PDHB, ACOX2,
AC126121.2, PSMD6-AS1, EOGT, ENSG00000244513, ROBO2, TBC1D23, AC129803.1, SENP7, ZBTB11, ZBTB11-AS1, BBX, HHLA2, AC026341.1, ENSG00000288868, MYLK, CNBP, PLS1, ENSG00000241592, AADACP1, MBNL1, AC068985.1, PLCH1, ENSG00000289409, LINC00881, IQCJ-SCHIP1,
ENSG00000243116, ENSG00000244009, B3GNT5, EEF1A1P23, OPA1, LINC02037, RNU6-821P, NCAPG, RBPJ, ARAP2-AS1, ARAP2, UBE2K, LINC02265, OCIAD1, SRD5A3, ENSG00000288695, REST, RASGEF1B, HSD17B13, DMP1-AS1, LEF1, LEF1-AS1, AC078850.2, ENSG00000290022, ELMOD2,
OTUD4, AC079340.3, MAP9, GASK1B, RXFP1, RNY4P17, SPATA4, HAFML, ENSG00000250658, RPL36AP21, AC034223.1, LIFR-AS1, ENSG00000188850, LINC02118, IL31RA, DEPDC1B, ENSG00000287434, AC108482.1, ADGRV1, AC008522.1, STARD4-AS1, AC008494.3, CEP120, CSF2, RNU5B-4P,
ERGIC1, LINC01484, ENSG00000280161, AL033381.3, WRNIP1, TGILR, RPS25P7, TFAP2A-AS2, NHLRC1, LOC105374971, CMAHP, H3C2, H3C6, H4C11, ITPR3, LOC124901321, ENSG00000270761, GSTA3, ENSG00000218617, SLC35A1, UBE2J1, ENSG00000228082, PDSS2, SNX3, ENSG00000286562,
AIG1, ENSG00000289850, PSMG3, ENSG00000290091, IGF2BP3, HOXA11-AS, ENSG00000276496, ENSG00000277966, ENSG00000278592, CREB5, ENSG00000283618, ENSG00000196295, AC008080.3, MATCAP2, TRGC1, INHBA, LINC00174, ENSG00000289042, ELN-AS1, ENSG00000232756, ENSG00000222024, MAGI2-AS3, CDK14, MIR591, POP7,
ATXN7L1, SND1-IT1, TRIM24, FAM131B, ENSG00000270729, LOC155060, ENSG00000244560, AC073314.1, ENSG00000289470, CHPF2, CTSB, ENSG00000280453, PIWIL2, THAP1, ENSG00000286837, FNTA, JPH1, GDAP1, LOC124901966, NBN, ENSG00000289502, RUNX1T1, AC010834.3, PVT1, ZNF623,
KANK1-AS1, RCL1, TTC39B, ADAMTSL1, PLAA, TMEM8B, ENSG00000291061, MAMDC2-AS1, ECM2, CENPP, RNU6-669P, MIR6081, NR4A3, ZNF883, ENSG00000291094, ZFP37, RGS3, ENSG00000227482, PHF19, ST6GALNAC6-1, ENSG00000288924, CXorf58, APOO, ENSG00000235416, LOC105373334,
ZFY, VAMP3, ENSG00000238290, EIF2S3P1, ENSG00000232912, ENSG00000289914, LOC107985101, MIR1256, WNT4, GRHL3, NHSL3, ENSG00000217897, NFYC, RNU5D-1, AL603840.1, MYSM1, AC093424.1, AL513166.1, ADGRL2, RPL5P6, ARHGAP29-AS1, RPL21P26, RWDD3-DT, SLC25A24, AL359258.2,
AL136376.1, RNVU1-8, OTUD7B, PIP5K1A, AL450992.2, PBXIP1, RNU6-1297P, MSTO1, CD5L, KCNJ9, PEX19, USF1, ENSG00000227722, ATP1B1, FASLG, ABL2, NIBAN1, AL138778.1, ENSG00000288950, KCNT2, ENSG00000286600, TMCC2, AC092810.3, AL356310.1, PPP2R5A,
ENSG00000275406, TRIM11-AS1, ABCB10, LINC01132, GNG4, FMN2, RPL23AP20, ENSG00000227175, ENSG00000235410, MINDY3, PIP4K2A, AL160291.1, CEP164P1, FRMPD2, HNRNPH3, LOC101928994, ENSG00000270808, ENSG00000277981, ANKRD22, PCGF5, ENSG00000166272, NEURL1-AS1, LINC02626, LOC107984273, RN7SL846P,
AC063960.2, OR52N3P, LOC101928008, PSMA1, ENSG00000256206, ARL14EP, ARL14EP-DT, TCP11L1, ENSG00000284969, ENSG00000289990, LRRC55, OR10Y1P, AP003064.1, TMEM223, MIR6514, GDPD4, GAB2, TMEM135, ENSG00000279056, ENSG00000279454, KDM4D, CFAP300, DYNC2H1, AP000766.1, RN7SKP273,
CRYAB, ENSG00000289124, SC5D, NRIP2, TAPBPL, CD27-AS1, CLEC2B, KLRD1, ENSG00000290040, AC007655.1, LMO3, PYROXD1, AC009509.2, AC009511.2, SCAF11, ENSG00000289046, SLC38A2-AS1, RNU6-834P, ENSG00000258284, SLC11A2, AC068888.2, SP1, PDE1B, HSD17B6, RNU6-279P,
DYRK2, THAP2, ACSS3, RLIG1, LINC02404, LOC105369908, RNU4-24P, SPIC, IGF1, RIC8B, ENSG00000257545, AC084876.1, RPL7AP60, DDX54, RITA1, ENSG00000257935, HNF1A, AACS, AC131212.1, TNFRSF19, PARP4, LINC00297, UBE2L5, ENSG00000288767, ENSG00000280431,
NBEA, NHLRC3, ENSG00000215483, RN7SKP2, ENSG00000280060, FNDC3A, RNASEH2B, ENSG00000233672, TDRD3, ENSG00000223458, RAP2A, AL442067.3, CDC16, NGDN, RNU6-273P, GMFB, ENSG00000258592, SIX4, ENSG00000258964, AC004817.3, ENSG00000243225, AC007686.2, PTPN21, LINC00523, AL132711.1,
AL049840.5, GABRB3, HNRNPA1P45, MEIS2, AC078909.2, SHF, AC051619.8, GALK2, ENSG00000259477, BNIP2, RORA, AC009560.1, TLN2, ANKDD1A, ENSG00000289992, C15orf61, IQCH-AS1, TLE3, AC009269.5, SCAPER, ENSG00000289703, FAM174B, CRAMP1, AC007014.2, CRYM,
USP31, ENSG00000261045, BCL7C, SIAH1, LOC107984901, ENSG00000289307, AC012181.2, RIPOR1, AC027682.3, VPS4A, FOXL1, TCF25, ALOX12, AC040977.1, ENSG00000277108, SNORD49A, AC055811.3, FLOT2, AC024267.6, RPS17P3, AC015849.3, AC243773.2, KRT12, KRTAP1-5, G6PC3,
HEXIM2-AS2, ENSG00000250282, LOC101927557, AC015813.1, RNU1-52P, WFDC21P, SEC24AP1, ENSG00000267653, WBP2, SEPTIN9, TMC6, AC100791.2, AC024361.1, LINC01925, PTPRM, RNU6-170P, ENSG00000265758, TTC39C-AS1, ENSG00000264345, RNA5SP456, MRO, SNORA37, ENSG00000267712, LOC105372132, WDR7-OT1,
ENSG00000288800, AC009704.3, TXNL4A, HSD11B1L, MICOS13, ZNF561, ZNF561-AS1, FCHO1, ENSG00000269837, ZNF276-AS1, ENSG00000266910, ENSG00000267692, HPN, AC002128.2, CEACAM16-AS1, GEMIN7, NPAS1, AC011450.1, CTU1, ZNF888, ENSG00000269646, LENG8-AS1, AC006116.9, ZNF542P, ENSG00000268205,
AC092687.2, GACAT3, APOB, AC013472.2, HEATR5B, GPATCH11, NDUFAF7, CEBPZ, ATL2, ENSG00000252804, AC073283.2, SNRNP27, AC007878.1, IL1R2, LINC01101, RNU4ATAC, ENSG00000265451, LINC01823, MAP3K2-DT, AC010976.1, TEX41, ENSG00000281772, UPP2-IT1, SCN2A, SCN1A,
ITGA6, CHN1, ENSG00000213069, ENSG00000237655, ENSG00000233996, LINC01825, CCDC150, CARF, AC007679.1, CRYGEP, AC007038.2, DNAJB2, AC093843.1, ENSG00000224826, PPP1R7, PASK, ENSG00000229766, RPL23AP6, CRNKL1, MCTS2, NCOA6, PFDN4, ENSG00000156273, ITSN1, ENSG00000159216,
AP000688.3, AP006748.1, PCSEAT, TFF1, ENSG00000237601, PIK3IP1, ENSG00000228839, EIF3D, MICALL1, DDX17, SUN2, POLDIP3, Z93241.1, RNU12, IL5RA, LOC124906209, CHCHD4, TMEM43, SATB1, ZNF385D-AS2, ENSG00000287774, CTDSPL, ENSG00000290076, ENSG00000238013, SCAP,
IP6K2, IMPDH2, AC137630.3, LOC124909383, DNAH12, PXK, MAGI1, CLDND1, CLDND1-AS1, NXPE3, ENSG00000241295, ENSG00000272967, GSK3B, LOC105374101, CDV3, PPP2R3A, PCCB, ENSG00000214283, CLDN18, LINC02029, TRIM59, GOLIM4, AC069243.1, SEC62, FHL1P1,
SKIL, LINC00501, PPIAP75, PEX5L, TMEM44, SDHAP2, FYTTD1, RPL35A, RNU6-621P, SLC2A9-AS1, SOD3, CCDC149, PTTG2, CNGA1, BTC, ENSG00000233860, CCNI, ENSG00000289496, BMPR1B, ENSG00000246560, ENSG00000248740, CXXC4, CASP6, RRH, BBS12,
ENSG00000224786, SPRY1, ENSG00000251291, AC092435.1, AC080079.2, SAP30-DT, WWC2, TRAPPC11, LOC124900824, CLPTM1L, ENSG00000279002, ENSG00000279698, LIFR, MIR3650, C9, LINC02104, MRPS30, MRPS30-DT, CWC27, ENSG00000215006, OCLN, ANKDD1B, ENSG00000278905, PGGT1B, ENSG00000248752,
ISOC1, CDC23, PCDHB9, DIAPH1, ENSG00000280047, ARHGAP26, SH3RF2, ENSG00000250407, HAVCR1, SPDL1, FBXW11, ENSG00000253959, UIMC1, GRK6, AL357054.4, CAGE1, ENSG00000183674, ENSG00000229401, PHACTR1, ENSG00000286885, H2AC4, H3C9P, TRIM10, ENSG00000204528, ENSG00000246982,
PNPLA1, ENSG00000286672, BICRAL, ADGRF4, ENSG00000289276, ENSG00000219163, ENSG00000289911, FAM135A, ENSG00000218483, IRAK1BP1, ENSG00000231533, SCML4, LOC100420531, TRAF3IP2, GJA1, TMEM200A, NHSL1, LOC102723690, SF3B5, ENSG00000285991, RAET1K, TFB1M, PACRG, PRKN, AL135910.1,
SUN1, TTYH3, TMEM106B, AGR2, SNORD65C, LINC01176, POLM, ENSG00000290107, SEC61G, SEC61G-DT, ENSG00000244510, LOC100996437, EIF4H, LOC100420647, ENSG00000233491, ELAPOR2, TMBIM7P, AP4M1, LRCH4, FBXO24, LOC105375440, IMMP2L, HRAT17, CAV2-DT, CADPS2,
ENSG00000186676, RBM28, RNU7-27P, SLC35B4, FMC1, FMC1-LUC7L2, TRBV30, ENSG00000289938, TMEM139, OR2F1, RNY4, LOC728743, RBM33-DT, AC009403.2, ENSG00000275461, FGL1, NAT1, TNFRSF10B-AS1, TNFRSF10B, ADAM28, ENSG00000253670, AC087518.1, CIBAR1, CTHRC1, LRP12,
ENSG00000253997, ENPP2, ENSG00000245330, TSNARE1, CPSF1, AC233992.3, LOC124902108, ENSG00000232104, INSL4, ALDH1B1, FRG1HP, TJP2, PTAR1, AL390760.1, CTSV, PTBP3, SLC31A1, DELEC1, RC3H2, ABL1, RALGDS, NPDC1, NELFB, ENSG00000232111, PIM2,
SLC9A6, EIF1AY, TTTY10, ANKRD65, CAMTA1, PARK7, MTOR, MFN2, AL096840.2, RPL23AP89, PLA2G2A, PLA2G2C, MIR3115, LYPLA2, ENSG00000288982, PAQR7, ARID1A, PIGV, ENSG00000224311, LINC01778, PUM1, TRAPPC3, HYI, HYI-AS1, DYNLT4,
ENSG00000290041, EFCAB14-AS1, ZFYVE9, ENSG00000236360, ENSG00000290094, ANKRD13C, ANKRD13C-DT, ADGRL4, PRKACB, SAMD13, CTBS, SELENOF, HS2ST1, ENSG00000274321, RN7SL440P, SLC71A1, ENSG00000288826, CIMAP3, EMBP1, CA14, MINDY1, PRUNE1, S100A4, THBS3, GLMP,
AIM2, LINC01133, UFC1, TOMM40L, MIR5187, POGK, ENSG00000272205, LOC101928565, ISCUP1, ZBTB37, GAS5, COLGALT2, ENSG00000232212, CFH, ENSG00000289697, AC096631.1, TMEM9, PIK3C2B, ELK4, IKBKE, RASSF5, SLC30A1, NEK2-DT, ATF3, LINC00210,
AL592148.3, SNAP47, JMJD4, AKT3, DRC8, DIP2C, WDR37, RNU6-163P, NET1, OPTN, ENSG00000289266, ENSG00000226209, CACNB2, DNAJC1, SELENOOLP, PDSS1, ENSG00000279212, RASGEF1A, CTNNA3, MICU1, MCU, RN7SL284P, ACTA2-AS1, PDCD4, ENSG00000203497,
AL157786.1, ENSG00000226864, CTBP2, EDRF1-DT, JAKMIP3, OR5P4P, SNORA23, AC100768.1, ENSG00000271332, PRRG4, ENSG00000255169, LMO2, AC009656.1, F2, AP001652.1, RN7SKP192, AP006333.2, KCNK7, OVOL1-AS1, PPP6R3, RNF121, XNDC1N, XNDC1N-ZNF705EP-ALG1L9P, LOC124902815, P4HA3,
LIPT2, LIPT2-AS1, RAB30, MIR6755, CUL5, AP003307.1, AP003049.2, MPZL3, RPS4XP12, VWA5A, ENSG00000289398, LOC100419058, NTM-AS3, GLB1L3, ENSG00000271500, LRRC23, KLRF2, TAS2R9, ENSG00000212127, DERA, PLEKHA5, SOX5, LINC02909, AC019209.3, BMAL2,
PPFIBP1, PTHLH, SINHCAF, AC048344.4, AC084824.5, TWF1, SLC38A4-AS1, NCKAP5L, BCDIN3D-AS1, TMPRSS12, RN7SL519P, ACVR1B, TAFA2, AC073530.1, IL26, CAPS2, MIR1252, PGAM1P5, APPL2, OAS1, CCDC62, SBNO1-AS1, AC068790.6, ENSG00000279650, RNU6-59P,
LINC00327, ENSG00000205822, KATNAL1, STARD13-AS, FOXO1, SUCLA2, DIS3, PIBF1, ENSG00000280734, ARHGEF7, F10-AS2, RPPH1, PARP2, AL355075.4, TEP1, SUPT16H, SLC7A7, CFL2, LINC00609, ENSG00000270713, SLC35F4, DHRS7, AL049874.3, SYNE2, VTI1B,
ZFYVE26, RIOX1, AL691403.2, FOXN3, IFI27L2, LOC124903422, PPP2R5C, WHAMMP4, KLF13, LINC02345, TSLIG3B, OIP5-AS1, AC084757.2, HNRNPA3P11, AC025271.3, TIPIN, ENSG00000259322, ENSG00000259474, ENSG00000279235, ZFAND6, ENSG00000280048, LINC02251, TTC23, IFT140, SEPTIN12,
SMIM22, AC009152.1, SYT17, ENSG00000279747, ORC6, RPGRIP1L, AC007496.1, OGFOD1, NUDT21, AC012325.1, BEAN1-AS1, CMTR2, PHLPP2, ZNRF1, ARLNC1, ANKRD11, SPIRE2, MC1R, RNF167, SLC25A11, SLC2A4, AC003688.2, ENSG00000263648, ENSG00000237057, SNHG29,
DRG2, AC107982.2, LNCMB1, ENSG00000264458, ENSG00000280177, RARA, KRT10, ODAD4, IFI35, MPP3, EFTUD2, DNAAF19, KPNB1, SNX11, SPOP, LOC101927253, NME1-NME2, NME1, ENSG00000279059, MIR454, ENSG00000271779, RNU7-115P, ENSG00000290457, GNA13, NOL11,
ENSG00000270993, AC116025.2, ANKRD12, AP001269.4, ENSG00000280302, ENSG00000289550, RNU6-1032P, ENSG00000265750, TTR, AC087683.2, MIR4527HG, AC009271.1, ADNP2, BSG, ENSG00000267751, ENSG00000289543, CD320, ADAMTS10, ZNF266, ENSG00000287275, RPL17P47, CCDC124, AC008798.2, DPY19L3, RBM42,
AC092295.1, ZNF260, ENSG00000269519, RABAC1, KCNN4, ZNF221, AP2S1, BBC3, ZNF613, ENSG00000268750, AC144450.1, NBAS, PPP1CB, AC093732.2, EPCAM, ENSG00000234690, ERLEC1, ENSG00000115239, FANCL, AC007250.1, WDPCP, AC012368.1, LINC02579, LOC105369167, PCBP1,
LINC01816, LINC01964, CD8A, SULT1C2, IL1B, MIR128-1, ARL5A, AC005042.2, PSMD14, GCA, ENSG00000237844, TLK1, ENSG00000232788, ENSG00000225205, RNU7-104P, ENSG00000234663, SF3B1, ENSG00000237166, RNU6-651P, AC079354.3, LINC00607, RPL37A, RPL37A-DT, GPBAR1, LOC105373888,
ENSG00000224121, SLC19A3, RNU6-268P, COPS7B, GIGYF2, C20orf96, RNU6-917P, ENSG00000233578, AL050403.2, AL158042.1, SEL1L2, AL049794.2, XRN2, AL117332.1, ENSG00000233492, LOC124900460, BLCAP, ENSG00000235088, HNF4A, ENSG00000237423, MTND1P9, LOC105369292, AJ009632.2, ENSG00000235514, ENSG00000232855,
LINC00189, GRIK1-AS3, DYRK1A, ENSG00000227702, MIR6070, ADA2, ESS2, AC007731.3, ENSG00000275772, HPS4, SELENOM, LARGE1, LARGE1-AS1, LOC124905119, MCHR1, WBP2NL, ENSG00000289763, GHRL, ENSG00000228242, ENSG00000290044, RFTN1, ZNF385D, UBE2E2, UBE2E2-DT, NGLY1,
OXSM, CNOT10, ITGA9, MYRIP, ENTPD3-AS1, SEC22C, ENSG00000244730, SEMA3B, RNU6-856P, WNT5A, ATXN7, TMF1, PDZRN3-AS1, ENSG00000243694, CADM2, C3orf38, ADGRG7, NFKBIZ, RDUR, CBLB, ENSG00000288848, ENSG00000239828, MYH15, GRAMD1C, DRD3,
PLA1A, HGD, AC079841.2, SLC49A4, KY, PIK3CB, ZBTB38, ENSG00000288585, U2SURP, U2SURP-AS1, COMMD2, ANKUB1, KCNAB1, AC092954.1, ENSG00000229334, PCGF3-AS1, EVC, EVC2, TBC1D14, AC097382.3, KCNIP4, PI4K2B, PGCKA1, NIPAL1, RNU6-652P,
AC021146.12, UGT2B4, ENSG00000248117, STPG2, MIR3684, AC004053.1, USP53, ENSG00000178636, ENSG00000280059, ENSG00000145391, AC112236.2, SCOC, FGA, AC096736.1, AC093840.2, AC084871.1, ANKRD37, COPS3P1, ENSG00000248925, PDCD6, PDCD6-AHRR, CFAP90, OTULINL, RNU7-75P, ENSG00000177738,
ERCC8, NDUFAF2, MARVELD2, MCCC2, ANKRD31, F2RL1, ENSG00000289924, ENSG00000250330, AC026782.2, VCAN, ENSG00000287447, MIR583, CCDC112, CSNK1G3, ENSG00000232174, PSD2-AS1, ENSG00000228737, SPINK13, FBXO38, LARP1, LINC01932, ZBED8, MAT2B, LINC01485, ZNF354B,
LINC01011, E2F3, ENSG00000233848, H4C2, HMGN4, H2BC17, H2AC17, ZSCAN26, LINC02569, UQCC2, KLHDC3, MEA1, SUPT3H, LOC124901509, RNU6-1338P, ENSG00000279659, SH3BGRL2, UBE3D, ORC3, RARS2, PNRC1, PNRC1-DT, CEP57L1, FIG4, AK9,
TAAR1, SLC18B1, LINC03002, PERP, ENSG00000229017, ULBP1, AGPAT4, AL445307.1, ENSG00000289838, FAM120B, AL731684.1, AC072054.1, LOC101927609, LOC100506236, ENSG00000243766, ENSG00000278708, INMT, INMT-MINDY4, AC004691.1, SEPTIN7, SEPTIN7-DT, URGCP, NUDCD3, H2AZ2, H2AZ2-DT,
AC023669.1, ENSG00000218586, RPL31P38, PCLO, CFAP69, ENSG00000289836, AC005021.1, SAMTOR, MIR6132, CREB3L2, RNU6-1272P, ERICH1, AF287957.1, SLC7A2, RHOBTB2-AS1, AC084262.1, LINC03042, POMK, SNTG1, ATP6V1H, AC104051.1, COPS5, RNU6-1300P, LINC01111, SLC26A7,
DPY19L4, MTERF3, RNU6-748P, DCAF13, ENSG00000248050, AC084114.1, MAL2, HAS2-AS1, AC100872.2, CASC11, MYC, RNU4-25P, ENSG00000278275, LINC02055, ENSG00000288963, FREM1, ENSG00000277653, SHB, TRPM3, LOC101927234, AL161447.2, AUH, ENSG00000290645, IARS1, MIRLET7D,
TSTD2, NCBP1, KIF12, GSN, LOC124900275, DUSP21, FOXO4, VSIG1, DOCK11, ENSG00000227864, PABIR3, MOSPD1, TMEM187, MXRA8, RNF186, RNF186-AS1, AL592309.2, USP48, IL22RA1, ENSG00000290006, PHACTR4, GNL2, AL513220.1, TMEM53, ARMH1,
CDKN2C, RNU6-1281P, USP1, PGM1, C1orf141, GNG12-AS1, ENSG00000271618, IFI44L, PKN2-AS1, GBP2, ZNF326, AL161797.1, ENSG00000225446, LINC02609, DIPK1A, SLC30A7, LOC101928334, CHI3L2, MIR4256, ENSG00000279513, RNVU1-6, ENSG00000233396, AC239799.2, CHD1L, H2BC21,
PLEKHO1, ENSA, RORC, S100A2, IFI16, APOA2, SPATA46, PBX1, PBX1-AS1, RPL21P27, ALDH9A1, ENSG00000215838, ENSG00000231424, CEP350, AL353708.1, GLUL, EDEM3, ENSG00000235083, RNA5SP73, KIF14, LOC124900426, KISS1, RBBP5, SLC45A3, C4BPB,
RCOR3, MIR3122, ENSG00000235182, NDUFB1P2, ITPKB, PSEN2, RN7SKP276, ENSG00000289377, AL590483.2, RNA5SP82, IDI1, KLF6, AKR1C3, TASOR2, AL731559.1, AL355501.1, ENSG00000232624, ZNF438, ENSG00000286694, ZFAND4, EGR2, REEP3, SIRT1, MRPS16, ENSG00000227540,
GHITM, CCSER2, RN7SL644P, EXOC6, MYOF, AL139124.1, TM9SF3, RPS15AP29, ABLIM1, SHTN1, ENSG00000273767, FAM24B-CUZD1, EDRF1, AL158835.2, EDRF1-AS1, ART5, STIM1, MIR4687, AC091053.2, ENSG00000255400, BTBD10, CALCP, ENSG00000246250, AC116021.1, ZNF408,
ARHGAP1, WDR74, VPS51, EHBP1L1, ENSG00000289339, ENSG00000290026, RIN1, GSTP1, TPCN2, ENSG00000255786, UVRAG, ENSG00000224829, KCTD14, LOC124902723, TAF1D, BKGD, ENSG00000284057, CEP57, ARHGAP42-AS1, BIRC3, ALG9, PTS, TMPRSS13, AP001970.1, RPUSD4,
SIRAL1, LOC101929473, ETS1-AS1, ARHGAP32, LOC105369595, ITFG2, ITFG2-AS1, ENSG00000258325, LINC02443, C12orf57, U47924.2, C1S, ACSM4, TAS2R15P, LINC01559, ENSG00000244573, ENSG00000258202, DENND5B-AS1, ABCD2, AC079684.1, ENSG00000257649, ENSG00000284883, ERBB3, MYL6B, ENSG00000278400,
MIRLET7IHG, AC079866.2, LOC105369187, NTAN1P3, ZFC3H1, GLIPR1, ENSG00000258077, PPP1R12A, PPFIA2-AS2, DCN, TMCC3, ENSG00000289510, USP44, SLC17A8, TXNRD1, CRY1, ISCU, MED13L, SBNO1, MIR8072, LOC105370047, LINC00939, ENSG00000278866, EP400P1, AC138466.1,
LINC02361, ZNF140, LOC105370122, LINC00365, FRY, LINC02343, AL139801.1, FAM124A, UTP14C, SUGT1-DT, SUGT1, MIR759, LOC124900344, RBM26, RBM26-AS1, NDFIP2, DZIP1, ENSG00000286334, GAPDHP22, AL355974.1, LOC107984643, METTL3, AJUBA, ENSG00000287481, LINC03199,
ENSG00000258694, LINC00216, LRRC9, AL133299.1, NEK9, IFT43, SNW1, AL121768.1, LOC124903387, ENSG00000259088, LINC02280, SNRPN, UBE3A, OCA2, ENSG00000279364, AC087721.1, ZNF106, ENSG00000259354, MIR628, TCF12-DT, LIPC, LIPC-AS1, ENSG00000259750, ZNF609, ENSG00000259347,
ENSG00000278991, PSMA4, ENSG00000259404, ENSG00000259609, ENSG00000291062, ENSG00000259375, ENSG00000258754, ENSG00000259579, MPG, ENSG00000290010, UQCC4, PERCC1, AL031710.2, CREBBP, AC087190.1, ZC3H7A, MIR6506, AC099518.6, LOC124903658, LOC105371129, UBFD1, EARS2, NUPR1, ZNF785, AC093249.2,
ABCC11, MIR6773, ENSG00000260664, ADAT1, WWOX-AS1, CMIP, WFDC1, RN7SL381P, RNU1-103P, AC093519.2, MIR22HG, ENSG00000280280, AC118754.2, ENSG00000280254, SPAG7, AC004771.4, NUP88, RPAIN, TEKT1, SLC16A11, ENSG00000230647, RPL23AP76, TVP23B, AC015818.2, RPL31P58,
FAM222B, DHRS13, AC068025.2, EVI2B, ENSG00000264373, AC004223.2, KRT13, RNA5SP442, WNK4, ASB16, ENSG00000261575, ENSG00000291018, AC004477.3, MBTD1, TOM1L1, ENSG00000279069, RNU1-108P, RAD51C, TEX14, IGBP1C, PRR11, MIR4729, RNU6-450P, SCARNA20, DDX42,
LINC02097, ENSG00000266501, RPL38, AC011933.2, MIR3678, RNU6-625P, ENSG00000267463, LOC124900399, RNU6-638P, TEPSIN, NDUFAF8, IMPA2, HMGB3P28, NPC1, ENSG00000265888, DTNA-AS1, AC090220.1, LINC01929, RNU6-567P, SERPINB11, SOCS6, AC079070.1, MBP, PLPP2, DAZAP1,
MPND, KRI1, DNM2, MIR638, ENSG00000213297, ZNF625, AC011477.2, ZNF302, SCGB2B2, ENSG00000279329, ENSG00000226510, HNRNPL, LINC03078, ZNF225-AS1, EML2-AS1, NOP53, VRK3, ETFB, AC008750.5, ZNF761, TPM3P9, ENSG00000238150, MZF1, RPL23AP79, ENSG00000269032,
ID2, RRM2, HPCAL1, FLJ33534, CIMIP5, E2F6, ADGRF3, MAPRE3, MAPRE3-AS1, LOC100505774, XDH, BIRC6-AS2, QPCT, CYP1B1-AS1, ENSG00000235586, THADA, PNPT1, MDH1, LINC01873, LINC01829, PPP3R1-AS1, GKN2, MCEE, MPHOSPH10, ENSG00000289463,
PRADC1, LOC102724482, TACR1, EVA1A, LINC01102, FHL2, LINC01191, TMEM177, INHBB, ENSG00000232101, FAM168B, MMADHC, MMADHC-DT, LINC01818, AC008063.2, SP5, LINC01124, AC078883.2, PDK1, ENSG00000226131, AC079305.1, COL5A2, NAB1, CFAP65, DNPEP,
MFF, CCL20, ENSG00000231032, AGAP1-IT1, DRC11, UBE2F, ZNF343, ENSG00000271298, MACROD2, NAA20, LOC124904880, FOXA2, LOC124904963, CSTL1, ACSS1, XPOTP1, MMP24, SLPI, CTSA, NEURL2, ENSG00000215448, SNORD12B, PEDS1, ZFP64, EDN3,
PPP1R3D, FAM217B, TPD52L2, ENSG00000268858, ENSG00000290226, UCKL1, AF127577.1, LINC00515, LINC00161, RUNX1-AS1, ENSG00000234703, DOP1B, AF129408.1, AP001625.2, PDXK, ENSG00000289511, CECR2, UFD1, CDC45, SERPIND1, ENSG00000233720, ENSG00000224144, Z99774.1, MIATNB, ENSG00000275942,
ENSG00000276991, EIF4ENIF1, AL096701.4, ISX, LINC01399, AL121672.1, ENSG00000226441, ENSG00000228956, ENSG00000228791, SLC25A38, SS18L2, ENSG00000289558, ZNF660, GPX1, SLC38A3, SNORD19, ENSG00000252787, ENSG00000280904, AC093418.1, SCAANT1, FRMD4B, LOC105374041, ENSG00000288896, ENSG00000242816, AC126182.3,
FAM162A, MIX23, MBD4, IFT122, ENSG00000214289, ESYT3, ENSG00000279320, CP, AC117386.2, P2RY14, TRIM59-IFT80, ARL14, MCCC1, THPO, ENSG00000289500, LIPH, CCDC50, ENSG00000232874, ATP13A3, MIR570, RUBCN, DRC9, DCAF16, SLIT2-IT1, SEPSECS,
ENSG00000281501, AC104071.1, AC096586.2, SPATA18, MIR548AG1, ENSG00000290407, UGT2B7, SULT1E1, MMRN1, SLC9B1, AIMP1, MIR302CHG, MIR302B, SERF1AP1, ENSG00000251249, MIR4453HG, MIR4453, RPS14P6, ANXA10, ENSG00000279384, RPL5P11, GPM6A, RWDD4, LINC02436, ZFP42,
NIPBL, TTC33, PLCXD3, ENSG00000251131, RPS17P11, SREK1IP1, HEXB, ST8SIA4, ENSG00000289912, AC024587.2, AC093295.1, AC008574.1, LYRM7, SAR1B, LINC02900, MIR874, APBB3, SLC35A4, MIR6831, TMCO6, PCDHGB4, FGF1, KCTD16, LARS1, CSNK1A1,
CCNG1, F13A1, SIRT5, ENSG00000227803, RIPOR2, H2BC4, H2BC8, ENSG00000220758, ENSG00000270896, GPSM3, RGL2, ENSG00000289100, ZNF76, SAYSD1, LOC105375070, PTCHD4, AL353138.1, AL034374.1, LINC01564, ENSG00000146147, FAM135A-AS1, AL583856.2, ENSG00000251360, HMGN3-AS1, IBTK,
CNR1, ENSG00000237027, MMS22L, CENPW, ENPP3, EEF1A1P36, AHI1, AL360178.2, CCDC28A, CCDC28A-AS1, ENSG00000287820, ENSG00000229036, ENSG00000276680, UTRN, SHPRH, ENSG00000289045, AL590867.1, SRP72P2, AC073957.1, AC004160.1, ENSG00000283321, LINC02981, HOXA13, ENSG00000276609, FKBP14,
LOC105375224, LINC03013, ELMO1, ENSG00000279853, CLDN4, AC004921.2, CD36, AC003991.1, AKAP9, SEM1, ZKSCAN1, AC005050.3, LINC01392, NDUFA5, ENSG00000224897, CYREN, AC083862.3, RPS17P12, AC004918.4, AC004908.2, LINC02950, AF131215.4, ENSG00000279271, MTUS1-DT, POLR3D,
AC105046.1, RPL23AP55, ENSG00000289853, KAT6A, HGSNAT, ENSG00000253702, ENSG00000254314, ENSG00000206144, ENSG00000270980, AC018607.1, RAB2A, DNAJC5B, ARFGEF1, ARFGEF1-DT, EYA1, STAU2, PEX2, AC012533.1, SPAG1, MIR4471, AC027373.1, YWHAZ, RPL5P24, ENSG00000251003, AP000428.1
